Set: TG(18:2(9Z,12Z)/20:0/20:4(5Z,8Z,11Z,14Z))[iso6]
Species: Homo sapiens
Database: Harmonizome dataset HMDB Metabolites of Enzymes
Link: http://www.hmdb.ca/metabolites/HMDB05469
Set type: metabolite
Association: protein-metabolite associations by manual literature curation
Measurement: association by literature curation

Genes (30):
APOC2, CEL, CES1, CPT1A, CPT1B, CPT2, DGAT1, DGAT2, GPAT3, LIPA, LIPC, LIPE, LIPF, LIPG, LPL, MGLL, MOGAT1, MOGAT2, MOGAT3, MTTP, P4HB, PLB1, PLIN4, PNLIP, PNLIPRP1,
PNLIPRP2, PNLIPRP3, PNPLA2, PNPLA3, PNPLA4
